Foot-and-mouth disease virus (strain A12): curated Gene Ontology annotations
Source: UniProt-GOA
Evidence codes: EXP inferred from experiment; IDA direct assay; ISS sequence or structural similarity

host cell cytoplasm (cellular component, GO:0030430)
- P03308 (Genome polyprotein): located in, IDA PMID:30404792; located in, EXP PMID:30404792; located in, ISS

host cell endoplasmic reticulum membrane (cellular component, GO:0044167)
- P03308: located in, ISS

host cell nucleus (cellular component, GO:0042025)
- P03308: located in, ISS

negative regulation of cytoplasmic stress granule assembly (biological process, GO:0062030)
- P03308: involved in, IDA PMID:30404792

positive stranded viral RNA replication (biological process, GO:0039690)
- P03308: involved in, ISS

symbiont-mediated activation of host autophagy (biological process, GO:0039520)
- P03308: involved in, ISS

symbiont-mediated suppression of host translation initiation (biological process, GO:0039606)
- P03308: involved in, ISS

ribonucleoside triphosphate phosphatase activity (molecular function, GO:0017111)
- P03308: enables, ISS
